Set: hsa-miR-2115
Species: Homo sapiens
Database: Harmonizome dataset TargetScan Predicted Nonconserved microRNA Targets
Link: http://www.targetscan.org/cgi-bin/targetscan/vert_70/targetscan.cgi?mirg=hsa-miR-2115
Set type: microRNA
Association: target gene-microRNA associations predicted using nonconserved miRNA seed sequences
Measurement: association by computational motif search

Genes (407):
KLRK1 MICU2 GPR37 SAP130 MBOAT4 CEP170 DPH3 NGF BTBD7 ROM1 LPAR4 GOSR2 RNF213 SFT2D2 ZNF501 KBTBD7 ADGRE2 CLPTM1L HLA-DQA2 ACTL8 ERAP1 NPY2R FAM13C MID2 GCFC2
DPH3P1 CCL7 CC2D2A KLRC4-KLRK1 TMBIM4 ROR1 SPDYA IQGAP1 TMEM9B RNF111 DGKH IDS CP ABCC5 CAMK4 SRSF8 MAPK1 FFAR3 GNPAT CCN2 GDNF JCHAIN GABRG3 GATC TULP4
CLEC10A PIK3R6 TRIM14 BORCS5 PTCHD4 TEX26 GPR176 GCDH ESCO1 ZSCAN22 APTX NXNL2 SOST GNB1 HDAC8 MECOM MS4A4A DEF6 TMEM245 DISP2 SEC14L3 FBXO3 PCLO PMPCB KCNS2
TRIP13 ZNF266 LINGO2 ITIH6 FAT3 RPS6KB1 KRT6C STIMATE-MUSTN1 NASP CFL1 TAF5L AGR2 OOSP2 NIPAL3 PKLR TSNAX WWP2 EMILIN2 ZNF557 DNAJC27 MUSTN1 TRIM40 RAPGEF2 MRPL36 N4BP2L2
ESF1 DNAJC16 GJB6 CPAP MIB1 H2BC18 GPD2 PLA2R1 MARK3 PKP4 ZNF462 HSF5 F9 LPGAT1 THAP9 TMEM215 DISC1 RAD18 OPRM1 PERP TRIM17 NOS3 AMER3 RABL6 CFAP57
RYR3 TLE4 ZMYND8 CYBRD1 CDYL KIAA2013 MDC1 MRPL34 ZNF439 ZFTA E2F2 RPIA TKFC TRPV1 TTPAL ITK TEX15 PTPN6 MCCC1 ZNF627 PTK2 UBE2V2 MTARC1 REPIN1 OSR2
POLE GABRB2 DRP2 ADCY5 CIITA LUZP1 HMGA2 LAMTOR3 CD274 PATE4 PTPN3 DDX42 TBX1 SNRNP27 PLCG1 ZNF460 SULT4A1 DHRS12 BORCS7 PTBP3 SLC8A3 SYAP1 LNX2 DGKG ST8SIA4
TIMMDC1 PFKFB2 CASQ2 MRS2 PRAG1 C15orf40 LRRC18 RNASEH2B ACSBG2 VMA12 NCOA2 TMPRSS4 MELTF EEF1A1 ARVCF ADAP2 C4B ZMIZ2 TMEM37 STK16 ZNF106 VDR C4B_2 C4A JPH4
CCNJL NAB1 GUCA1B CD96 YTHDC2 STC2 GBP6 DIPK1A PPM1L IQCE PEA15 ZNF780A RCBTB1 HMGN3 SENP8 GLIS3 SFMBT2 TSPAN3 HEMK1 MUL1 CYP27C1 TAF5 SH3BGR CSNK1G3 ZFAND2A
AICDA NOX5 DNAJC24 AP3M2 KCNH3 RPRD2 AK9 GABRR1 MPZL1 TNFSF13 SBNO1 NLGN4X PHC1 FLVCR1 SPACA1 UPF3A CSDE1 PGM3 RNLS ZNF318 DDO CSGALNACT2 EPB41L5 MYO1H FAM76A
TSPAN11 RIMKLA KCNQ1 PIK3R5 ABCC11 NGEF PTGER2 SCN9A HSPA12A SCCPDH PRP4K CTNNA2 RTCA TREM2 EHD2 GLB1 PON1 PSAP PIK3C2A TCF7L2 TES SLC44A1 EEIG2 COL11A1 PABIR1
PALS1 ADAMTSL3 ORMDL3 CLEC4M SERBP1 RB1 DNAH8 TPGS2 EML1 ACO1 POU4F2 LRP11 COBL KLF6 SSBP4 BMF ZNF449 NAV3 TLCD3A ADNP2 HERC4 DSP RFLNB TSSC4 FUT4
SLC25A44 ADRA1A UROS ZNF697 GPA33 CDKN2D PADI3 GFOD1 PCDH8 INPP5A QKI CCNF MPP3 OPRL1 CCSER1 PRELID2 GALNT6 MAN2A2 DTX3L GARRE1 LIPG OR7A5 RAB7A VPS37D GUCD1
PPP6R3 MPPED2 IFNLR1 MDN1 DNALI1 RTL4 VAMP3 ADORA2A CCDC148 ZNF792 MROH9 DNAJB12 CYP7A1 PDLIM5 IER3 MPEG1 DYNLT5 UNC93A RSPO4 SNN TRIM23 RAC2 SERPINB5 NEK4 MGAT1
ITGAV RCOR3 C15orf32 CNIH1 CCDC50 BCL2L15 CRTC2 AKAP19 SPTA1 G6PC2 REL G2E3 MYADML2 DUSP3 WBP4 GLT1D1 PPM1K ZNF586 CCPG1 HHAT SPG7 TUBAL3 SACM1L VAX1 ATP8A1
FGF19 CDC25A TMTC1 FAM3C KLHL1 PDXDC1 TNC CCR6 LTN1 FAM120A2P CXCL9 TECRL CRIP3 AMFR RIPK4 BRCA1 ZNF22-AS1 COX10 CDR1 GRPR DENR GABRA2 NME1-NME2 TEF WNT11
CDK1 NME2 TNFSF12-TNFSF13 STRA6 ZNF814 SLC9D1 ATP2C1
